Suicidal
Homo sapiens, DisGeNET, all sources

UMLS: C0438696
Class: Mental or Behavioral Dysfunction

Score 0.1 to 0.3 (4):
- COMT (catechol-O-methyltransferase)
- HTR2A (5-hydroxytryptamine receptor 2A)
- SLC6A4 (solute carrier family 6 member 4)
- TPH1 (tryptophan hydroxylase 1)

Score below 0.1, mostly text-mined (89):
BDNF, TPH2, HTR1B, CRHR1, FKBP5, HTR1A, GRIK2, MAOA, SAT1, TH, SKA2, ACACA, ADRA2A, AKT1, ALB, APOE, AVPR1B, CCK, CD38, CREB1, CRH, CRP, CSF2, CYP1A2, CYP2B6,
CYP2C19, CYP2D6, DBH, DBT, DDC, GABRA6, GABRG2, GNB3, GRIA3, GRIN2A, HTR3A, CFI, IL1A, IL1B, IMPA2, IDO1, INPP1, KRT7, LAMC2, LEP, NCAM1, NOS1, NPY, NPY2R, NRCAM,
NTRK2, OPRM1, OXTR, PRL, RGS2, BRD2, RPE65, SCN8A, SH3GL2, SLC1A2, SLC1A3, TACR1, TAL1, TDO2, TGFB1, TNF, TRH, WASF1, CCRL2, HTR3B, PPIG, CLOCK, ABCG1, BMS1, WASF2,
SYNE1, AGO1, EIF2AK1, DCDC2, SCLY, DGCR8, CCHCR1, AKTIP, SLC38A1, ARSI, NANOS1, MIR185, MDD1, LINC02210-CRHR1
